Gene list: GOBP_POSITIVE_REGULATION_OF_CELL_DIVISION
Species: Homo sapiens
Database: MSigDB 2026.2.Hs, GO biological process
Description: positive regulation of cell division
Exact source: GO:0051781

Members (56):
- ARF6 (ARF GTPase 6)
- AURKB (aurora kinase B)
- AURKC (aurora kinase C)
- BIRC5 (baculoviral IAP repeat containing 5)
- CDC14A (cell division cycle 14A)
- CDC14B (cell division cycle 14B)
- CDC14C (cell division cycle 14C)
- CDC25B (cell division cycle 25B)
- CDC42 (cell division cycle 42)
- CDC6 (cell division cycle 6)
- CDCA8 (cell division cycle associated 8)
- CENPV (centromere protein V)
- CHMP3 (charged multivesicular body protein 3)
- CIT (citron rho-interacting serine/threonine kinase)
- CSPP1 (centrosome and spindle pole associated protein 1)
- CUL3 (cullin 3)
- CXCR5 (C-X-C motif chemokine receptor 5)
- DRD2 (dopamine receptor D2)
- DRD3 (dopamine receptor D3)
- ECT2 (epithelial cell transforming 2)
- EXOC7 (exocyst complex component 7)
- FGF1 (fibroblast growth factor 1)
- FGFR2 (fibroblast growth factor receptor 2)
- GIPC1 (GIPC PDZ domain containing family member 1)
- HDGF (heparin binding growth factor)
- HTR2B (5-hydroxytryptamine receptor 2B)
- INCENP (inner centromere protein)
- KIF14 (kinesin family member 14)
- KIF20B (kinesin family member 20B)
- KIF23 (kinesin family member 23)
- LBH (LBH regulator of Wnt signaling pathway)
- MAP10 (microtubule associated protein 10)
- MRGPRX2 (MAS related GPR family member X2)
- NKX3-1 (NK3 homeobox 1)
- NUP62 (nucleoporin 62)
- OPN1LW (opsin 1, long wave sensitive)
- OPN1MW (opsin 1, medium wave sensitive)
- OR1A2 (olfactory receptor family 1 subfamily A member 2)
- OR2A4 (olfactory receptor family 2 subfamily A member 4)
- PKN2 (protein kinase N2)
- PKP4 (plakophilin 4)
- PRKCE (protein kinase C epsilon)
- RAB11A (RAB11A, member RAS oncogene family)
- RAB11FIP3 (RAB11 family interacting protein 3)
- RACGAP1 (Rac GTPase activating protein 1)
- RHOA (ras homolog family member A)
- RXFP3 (relaxin family peptide receptor 3)
- SHH (sonic hedgehog signaling molecule)
- SIRT2 (sirtuin 2)
- SPAST (spastin)
- SSTR5 (somatostatin receptor 5)
- SVIL (supervillin)
- TAL1 (TAL bHLH transcription factor 1, erythroid differentiation factor)
- TAS1R2 (taste 1 receptor member 2)
- TAS2R13 (taste 2 receptor member 13)
- WNK1 (WNK lysine deficient protein kinase 1)
